AC084809.2
Homo sapiens, miEAA, NPInter precursor

microRNAs (3):
hsa-mir-148a, hsa-mir-148b, hsa-mir-448
